# positive regulation of glutamatergic neuron differentiation (GO:0120008)

Organism: Mus musculus
Source: miEAA, GO Annotations indirect mature

microRNAs (4):
mmu-miR-291a-3p, mmu-miR-294-5p, mmu-miR-295-5p, mmu-miR-7a-5p
